pyridoxamine phosphate oxidase activity
Caenorhabditis elegans, Gene Ontology annotations

Catalysis of the reaction: pyridoxamine 5'-phosphate + H2O + O2 = pyridoxal 5'-phosphate + NH4+ + H2O2. This activity can also oxidize pyridoxine 5'-phosphate to pyridoxal 5'-phosphate + H2O2.

Identifier: GO:0004733
Parent terms: is a oxidoreductase activity, acting on the CH-NH2 group of donors, oxygen as acceptor
Aspect: molecular function
Evidence codes: IBA biological aspect of ancestor; IEA electronic annotation

Genes annotated directly (1):
- F57B9.1 (Putative pyridoxamine 5'-phosphate oxidase): enables, IEA; IBA
